# Hypohidrosis

Organism: Homo sapiens
Source: Enrichr library GeDiPNet 2023
Set type: genes associated with a disease
Resource: http://gedipnet.bicnirrh.res.in/

Genes (62):
- ABCA12 (ATP binding cassette subfamily A member 12)
- ALOX12B (arachidonate 12-lipoxygenase, 12R type)
- ALOXE3 (arachidonate epidermal lipoxygenase 3)
- ARNT2 (aryl hydrocarbon receptor nuclear translocator 2)
- ARX (aristaless related homeobox)
- CASK (calcium/calmodulin dependent serine protein kinase)
- CERS3 (ceramide synthase 3)
- CLCF1 (cardiotrophin like cytokine factor 1)
- CLDN10 (claudin 10)
- COG6 (component of oligomeric golgi complex 6)
- COL11A1 (collagen type XI alpha 1 chain)
- COQ2 (coenzyme Q2, polyprenyltransferase)
- CRLF1 (cytokine receptor like factor 1)
- CST6 (cystatin E/M)
- CTNS (cystinosin, lysosomal cystine transporter)
- EDA (ectodysplasin A)
- EDA2R (ectodysplasin A2 receptor)
- EDAR (ectodysplasin A receptor)
- EDARADD (EDAR associated via death domain)
- ELOVL4 (ELOVL fatty acid elongase 4)
- ELP1 (elongator acetyltransferase complex subunit 1)
- FAM111B (FAM111 trypsin like peptidase B)
- FGFR1 (fibroblast growth factor receptor 1)
- GHR (growth hormone receptor)
- GJB2 (gap junction protein beta 2)
- GJB6 (gap junction protein beta 6)
- GLA (galactosidase alpha)
- HESX1 (HESX homeobox 1)
- HEXB (hexosaminidase subunit beta)
- KCTD1 (potassium channel tetramerization domain containing 1)
- KDF1 (keratinocyte differentiation factor 1)
- KRT14 (keratin 14)
- LIFR (LIF receptor subunit alpha)
- LMNA (lamin A/C)
- LMNB1 (lamin B1)
- MBTPS2 (membrane bound transcription factor peptidase, site 2)
- NECTIN1 (nectin cell adhesion molecule 1)
- NFKBIA (NFKB inhibitor alpha)
- NIPAL4 (NIPA like domain containing 4)
- OTX2 (orthodenticle homeobox 2)
- PNPLA1 (patatin like domain 1, omega-hydroxyceramide transacylase)
- POLA1 (DNA polymerase alpha 1, catalytic subunit)
- PRDM12 (PR/SET domain 12)
- PROKR2 (prokineticin receptor 2)
- RIPK4 (receptor interacting serine/threonine kinase 4)
- ROGDI (rogdi atypical leucine zipper)
- SCN9A (sodium voltage-gated channel alpha subunit 9)
- SHANK3 (SH3 and multiple ankyrin repeat domains 3)
- SLC13A5 (solute carrier family 13 member 5)
- SMARCAD1 (SNF2 related chromatin remodeling ATPase with DExD box 1)
- SOX10 (SRY-box transcription factor 10)
- SOX2 (SRY-box transcription factor 2)
- SOX3 (SRY-box transcription factor 3)
- STIM1 (stromal interaction molecule 1)
- STS (steroid sulfatase)
- TGM1 (transglutaminase 1)
- TP63 (tumor protein p63)
- TRAF6 (TNF receptor associated factor 6)
- TRIP4 (thyroid hormone receptor interactor 4)
- WNT10A (Wnt family member 10A)
- ZFHX2 (zinc finger homeobox 2)
- ZMPSTE24 (zinc metallopeptidase STE24)
